Organism: Caenorhabditis elegans
Source: WormBase phenotype annotations

Genes whose perturbation gives this phenotype (5):
- pop-1 (Protein pop-1): (allele) WBPaper00002330; (RNAi) WBPaper00026622; (RNAi) WBPaper00002871
- lit-1 (Serine/threonine kinase NLK): (allele) WBPaper00002946
- tlf-1 (TATA box-binding protein-like 1): (RNAi) WBPaper00004351
- skn-1 (BZIP domain-containing protein;Protein skinhead-1): (allele) WBPaper00001521
- hlh-6 (Helix-loop-helix protein 6): (allele) WBPaper00032277

Phenotype: MS lineage variant
The descendants of the MS blastomere exhibit any variation in developmental programs compared to their counterparts in control animals.
Identifier: WBPhenotype:0000933
Parent terms: is a cell physiology phenotype; is a embryonic cell lineage variant
